Organism: Homo sapiens
Source: Harmonizome dataset GO Biological Process Annotations 2025
Set type: biological process
Association: gene-biological process associations from curated gene annotations
Measurement: association by literature curation

Genes (99):
ABL1, ACVR2A, ADIPOQ, AKTIP, ARRB1, ASPSCR1, ATG10, ATG14, ATG7, BMAL1, BMP2, BMP4, BRAT1, BRMS1L, C3, CAMKK2, CARD14, CD4, CD74, CDK2AP1, CEP295, CHORDC1, CIB1, CLIP3, CSF1R,
DAXX, EGFR, EGR1, ERBB4, FAM161A, FAM20A, FAXDC2, FBH1, FGF19, FLOT1, FLT4, GAS6, GBA1, GOLGA2, GPER1, GPNMB, HDAC3, HLA-DRB1, IFNG, IL34, IRGM, ITLN1, KAT5, KDR, KNDC1,
LIMCH1, LRRK2, MMP9, MT3, MUSK, MYDGF, NIBAN1, NKX3-1, NNMT, NPTN, ODAM, PDZD2, PELI2, PIK3C3, PKN1, PLAUR, PPIA, PROM2, PTK2, RAB3GAP1, RAB3GAP2, RACK1, RALB, RAMP1, RAP2A,
RARRES2, RASGRP1, REPS1, RIPK1, RNASE1, ROCK2, RSPO1, SEMA4D, SIRT1, SLC51B, STK4, SVIP, TAOK1, TBX1, THPO, TNF, TNIK, TRABD2A, TRABD2B, TXN2, VEGFA, WDFY2, XBP1, ZNF268

Gene list: positive regulation of protein modification process
Any process that activates or increases the frequency, rate or extent of the covalent alteration of one or more amino acid residues within a protein. (Gene Ontology, GO_0031401)
Link: http://amigo.geneontology.org/amigo/term/GO:0031401
